Relations of Homo sapiens RELN in curated interaction databases, through Pathway Commons

RELN interacts with APP (BioGRID) [PMID 19515914, 24599114, 27531658]; COPS5 (IntAct/BioGRID) [PMID 21145461]; DAB1 (BioGRID/HPRD) [PMID 11137154, 14724251]; DNMT1 (BioGRID) [PMID 25476119]; EFNB2 (BioGRID) [PMID 21460838]; EFNB3 (BioGRID) [PMID 21460838]; HSPA5 (BioGRID) [PMID 33961781]; KLHL14 (BioGRID) [PMID 33961781]; LRP8 (BioGRID/HPRD) [PMID 10571240, 12670700, 12899622, 17548821, 21844191, 23951306 and 2 more]; MBD2 (BioGRID) [PMID 25476119]; PCDHA4 (HPRD) [PMID 10612399]; PCDHA6 (HPRD) [PMID 10612399]; PPP2R5B (BioGRID) [PMID 33961781]; PPP2R5C (BioGRID) [PMID 33961781]; PPP2R5D (BioGRID) [PMID 33961781]; PRKCZ (BioGRID) [PMID 29491746]; RSPH1 (IntAct) [PMID 35914814]; SQSTM1 (BioGRID) [PMID 14702098]; TET1 (BioGRID) [PMID 25476119]; TRIM21 (BioGRID) [PMID 25416956]; TRIM25 (BioGRID) [PMID 29117863]; VLDLR (BioGRID/HPRD) [PMID 10571240, 10571241, 12670700, 12899622, 14724251, 21844191 and 1 more]; ZRANB1 (BioGRID) [PMID 35944360].